GUCY1A1 (Homo sapiens): relations recorded in MSigDB transcription factor motif sets

GUCY1A1 has its expression controlled by MYOD1; TCF3.